# IKBKG

Organism: Homo sapiens
Source: miEAA, NPInter mature

microRNAs (30):
hsa-miR-1184, hsa-miR-125a-3p, hsa-miR-125b-1-3p, hsa-miR-1276, hsa-miR-1324, hsa-miR-140-3p, hsa-miR-149-3p, hsa-miR-1539, hsa-miR-191-3p, hsa-miR-1911-3p, hsa-miR-21-3p, hsa-miR-2278, hsa-miR-2355-5p, hsa-miR-3065-3p, hsa-miR-3154, hsa-miR-3157-5p, hsa-miR-3166, hsa-miR-337-3p, hsa-miR-34b-3p, hsa-miR-4319, hsa-miR-449c-3p, hsa-miR-503-5p, hsa-miR-513b-5p, hsa-miR-588, hsa-miR-590-3p,
hsa-miR-617, hsa-miR-629-3p, hsa-miR-647, hsa-miR-670-3p, hsa-miR-96-3p
